Organism: Mus musculus
Source: miEAA, miRPathDB GO Biological process mature

microRNAs (12):
- mmu-miR-135a-5p
- mmu-miR-135b-5p
- mmu-miR-141-3p
- mmu-miR-1a-3p
- mmu-miR-1b-3p
- mmu-miR-200a-3p
- mmu-miR-206-3p
- mmu-miR-3080-3p
- mmu-miR-471-3p
- mmu-miR-511-5p
- mmu-miR-532-5p
- mmu-miR-615-5p

microRNA set: organic substance transport
